# ZNF16 (zinc finger protein 16)

Organism: Homo sapiens
Source: GTRD 20.06
Method: at least one ChIP-seq meta-cluster of the factor in the promoter, -1000 to +100 bp from the transcription start site

Bound genes (87):
- AC010997.5
- AC011472.3
- AC026469.1
- ADCK2 (aarF domain containing kinase 2)
- ADGRG1 (adhesion G protein-coupled receptor G1)
- ADORA2A (adenosine A2a receptor)
- AK1 (adenylate kinase 1)
- AL031651.2
- AL353593.1
- APC2 (APC regulator of Wnt signaling pathway 2)
- ARHGAP45 (Rho GTPase activating protein 45)
- ARHGEF10L (Rho guanine nucleotide exchange factor 10 like)
- ARL5C (ARF like GTPase 5C)
- BCL11B (BCL11 transcription factor B)
- BCR (BCR activator of RhoGEF and GTPase)
- C1orf21-DT (C1orf21 divergent transcript)
- CACNA1A (calcium voltage-gated channel subunit alpha1 A)
- CCDC159 (coiled-coil domain containing 159)
- CD79B (CD79b molecule)
- CELF5 (CUGBP Elav-like family member 5)
- CERS4 (ceramide synthase 4)
- COL16A1 (collagen type XVI alpha 1 chain)
- CRHR1 (corticotropin releasing hormone receptor 1)
- CYGB (cytoglobin)
- CYP4F26P (cytochrome P450 family 4 subfamily F member 26, pseudogene)
- DAB2IP (DAB2 interacting protein)
- EML3 (EMAP like 3)
- ENSG00000228667
- ENSG00000267174
- ENSG00000272692
- ENSG00000279601
- ERCC1 (ERCC excision repair 1, endonuclease non-catalytic subunit)
- FBXL18 (F-box and leucine rich repeat protein 18)
- GIPR (gastric inhibitory polypeptide receptor)
- GTF2IRD1 (GTF2I repeat domain containing 1)
- HIPK4 (homeodomain interacting protein kinase 4)
- HMG20B (high mobility group 20B)
- HOMER3 (homer scaffold protein 3)
- IGSF21 (immunoglobin superfamily member 21)
- IL12RB1 (interleukin 12 receptor subunit beta 1)
- KANK2 (KN motif and ankyrin repeat domains 2)
- KANSL1 (KAT8 regulatory NSL complex subunit 1)
- KANSL1-AS1 (KANSL1 antisense RNA 1)
- KCNJ2-AS1 (KCNJ2 antisense RNA 1)
- KCNN1 (potassium calcium-activated channel subfamily N member 1)
- KISS1R (KISS1 receptor)
- KRT86 (keratin 86)
- KTN1 (kinectin 1)
- LINC02559 (long independently transcribed non-coding RNA 2559)
- LOC105378482 (uncharacterized LOC105378482)
- LOC124900316 (uncharacterized LOC124900316)
- LTBP3 (latent transforming growth factor beta binding protein 3)
- MARK4 (microtubule affinity regulating kinase 4)
- MFNG (MFNG O-fucosylpeptide 3-beta-N-acetylglucosaminyltransferase)
- MKNK2 (MAPK interacting serine/threonine kinase 2)
- MRPL34 (mitochondrial ribosomal protein L34)
- MT2A (metallothionein 2A)
- MYO5A (myosin VA)
- NFIC (nuclear factor I C)
- NOP53 (NOP53 ribosome biogenesis factor)
- NUAK2 (NUAK family kinase 2)
- PALM (paralemmin)
- PGLS (6-phosphogluconolactonase)
- PLA2G6 (phospholipase A2 group VI)
- PLCXD2 (phosphatidylinositol specific phospholipase C X domain containing 2)
- PLK5 (polo like kinase 5 (inactive))
- PPP1R3F (protein phosphatase 1 regulatory subunit 3F)
- RAB3IL1 (RAB3A interacting protein like 1)
- RASGRP2 (RAS guanyl releasing protein 2)
- ROM1 (retinal outer segment membrane protein 1)
- SAMD4B (sterile alpha motif domain containing 4B)
- SEMA6B (semaphorin 6B)
- SGK2 (serum/glucocorticoid regulated kinase 2)
- SIGLEC1 (sialic acid binding Ig like lectin 1)
- SIRT6 (sirtuin 6)
- SYMPK (symplekin scaffold protein)
- TFEB (transcription factor EB)
- TJP3 (tight junction protein 3)
- TLE5 (TLE family member 5, transcriptional modulator)
- TLE6 (TLE family member 6, subcortical maternal complex member)
- TMEM161A (transmembrane protein 161A)
- TNKS (tankyrase)
- TPGS1 (tubulin polyglutamylase complex subunit 1)
- TPM4 (tropomyosin 4)
- TRIM45 (tripartite motif containing 45)
- VAV1 (vav guanine nucleotide exchange factor 1)
- YJU2B (YJU2 splicing factor homolog B)
